Organism: Homo sapiens
Source: Gene Ontology annotations
Aspect: cellular component
Evidence codes: EXP inferred from experiment; IBA biological aspect of ancestor; IDA direct assay; IEA electronic annotation; IPI physical interaction; ISS sequence or structural similarity; NAS non-traceable author statement

Genes annotated directly (16):
- AIM2 (absent in melanoma 2): part of, EXP PMID:19158676; EXP PMID:19158679; IEA
- CARD8 (caspase recruitment domain family member 8): part of, EXP PMID:32840892; EXP PMID:33420028; EXP PMID:33420033; EXP PMID:33542150; 2 more
- CASP1 (caspase 1): part of, IPI PMID:16037825; NAS PMID:25879286; IEA
- CASP4 (caspase 4): part of, EXP PMID:25119034; EXP PMID:26508369; IEA
- CASP5 (caspase 5): part of, IEA
- DDX3X (DEAD-box helicase 3 X-linked): part of, ISS; IEA
- DHX33 (DEAH-box helicase 33): part of, EXP PMID:23871209; IEA
- GSDMD (gasdermin D): part of, ISS; IEA
- MEFV (MEFV innate immunity regulator, pyrin): part of, IPI PMID:16037825
- NAIP (NLR family apoptosis inhibitory protein): part of, NAS PMID:25879286
- NLRC4 (NLR family CARD domain containing 4): part of, EXP PMID:15107016; NAS PMID:25879286; EXP PMID:33420028; IEA
- NLRP1 (NLR family pyrin domain containing 1): part of, EXP PMID:12191486; EXP PMID:22665479; EXP PMID:30291141; EXP PMID:33420028; 3 more
- NLRP3 (NLR family pyrin domain containing 3): part of, EXP PMID:11786556; EXP PMID:14662828; EXP PMID:17164409; EXP PMID:23871209; 3 more
- NLRP6 (NLR family pyrin domain containing 6): part of, EXP PMID:12387869; EXP PMID:30674671; EXP PMID:31932628; EXP PMID:34678144; 2 more
- NLRP9 (NLR family pyrin domain containing 9): part of, IDA PMID:28636595; IBA; IEA
- PYCARD (PYD and CARD domain containing): part of, EXP PMID:12191486; EXP PMID:15030775; IPI PMID:16037825; NAS PMID:25879286; 3 more

Further genes annotated to more specific terms (1):
CASP12

GO term: canonical inflammasome complex
A cytosolic protein complex that is capable of activating caspase-1.
Identifier: GO:0061702
Parent terms: is a protein-containing complex; part of cytosol
Child terms with annotated genes: IPAF inflammasome complex (3); NLRP1 inflammasome complex (6); NLRP3 inflammasome complex (8); AIM2 inflammasome complex (3); CARD8 inflammasome complex (1); NLRP6 inflammasome complex (2)
